Organism: Sus scrofa
Source: Gene Ontology annotations
Aspect: biological process
Evidence codes: IEA electronic annotation

Genes annotated directly (2):
- PIM1 (Pim-1 proto-oncogene, serine/threonine kinase): involved in, IEA
- ACE (angiotensin I converting enzyme): involved in, IEA

Further genes annotated to more specific terms (2):
- KAT7 (lysine acetyltransferase 7)
- THPO (thrombopoietin)

GO term: regulation of hematopoietic stem cell proliferation
Any process that modulates the frequency, rate or extent of hematopoietic stem cell proliferation.
Identifier: GO:1902033
Synonyms: regulation of hemopoietic stem cell proliferation
Parent terms: is a regulation of stem cell proliferation
Regulates: regulates hematopoietic stem cell proliferation
Child terms with annotated genes: positive regulation of hematopoietic stem cell proliferation (2)
